Fusion-Positive Rhabdomyosarcoma
Homo sapiens, DisGeNET, all sources

UMLS: C4054911
Class: Neoplastic Process

Score below 0.1, mostly text-mined (6):
- CDK4 (cyclin dependent kinase 4)
- FOXO1 (forkhead box O1)
- MAP3K10 (mitogen-activated protein kinase kinase kinase 10)
- MPST (mercaptopyruvate sulfurtransferase)
- TAM (Myeloproliferative syndrome, transient (transient abnormal)
- MSTO1 (misato mitochondrial distribution and morphology regulator 1)
